riboflavin biosynthetic process
Arabidopsis thaliana, Gene Ontology annotations

The chemical reactions and pathways resulting in the formation of riboflavin (vitamin B2), the precursor for the coenzymes flavin mononucleotide (FMN) and flavin adenine dinucleotide (FAD).

Identifier: GO:0009231
Synonyms: riboflavin anabolism; riboflavin biosynthesis; riboflavin formation; riboflavin synthesis; vitamin B2 biosynthesis; vitamin B2 biosynthetic process
Parent terms: is a riboflavin metabolic process; is a water-soluble vitamin biosynthetic process; is a flavin-containing compound biosynthetic process
Aspect: biological process
Evidence codes: IBA biological aspect of ancestor; IDA direct assay; IEA electronic annotation; IMP mutant phenotype

Genes annotated directly (7):
- GCH (GTP cyclohydrolase II): involved in, IMP PMID:23203051; IEA; IBA
- PyrD (Cytidine/deoxycytidylate deaminase family protein): acts upstream of or within, IDA PMID:15208317 | involved in, IEA
- AT4G11570 (Haloacid dehalogenase-like hydrolase (HAD) superfamily protein): acts upstream of or within, IMP PMID:27490826 | involved in, IBA
- COS1 (6,7-dimethyl-8-ribityllumazine synthase / DMRL synthase / lumazine synthase / riboflavin synthase): involved in, IEA; IBA
- RIBA2 (riboflavin biosynthesis protein): involved in, IEA; IBA
- AT2G20690 (lumazine-binding family protein): acts upstream of or within, IDA PMID:15927885 | involved in, IBA; IEA
- RIBA3 (monofunctional riboflavin biosynthesis protein RIBA 3): involved in, IEA; IBA

Genes annotated directly: involved in, IEA (4):
AT5G23330, AT5G08340, PHS1, FMN/FHY
